Set: DAUDI
Species: Homo sapiens
Database: Harmonizome dataset CCLE Cell Line Gene Expression Profiles
Description: A immortal human blood cell line cell that has the characteristics: Burkitt's lymphoma. Sensitive to lymphokine-activated killer cells but resistant to natural killer cells. Back up culture of ECA3011. (Cell Line Ontology, CLO_0050991)
Set type: cell line
Association: gene-cell line associations by differential expression of gene across cell lines
Measurement: gene expression by microarray

High expression (797):
SLC7A3, GCSAM, SUSD3, EPM2A, ZNF831, AICDA, FANCA, OGG1, GRAP, RNF144B, STAP1, TTC21A, HLA-DOB, ABI1, ICMT-DT, HELQ, IQCF2, MORC2-AS1, CAMLG, ACYP2, LTB, ZFAND4, OR2J2, TERF2, PEX5,
LOC100652972, ARRDC1-AS1, TMEM235, LSM10, PABIR1, DMXL1, RBM6, ANKRD36BP2, SMIM14, NLRP4, FMO1, CXCR5, GTSE1-DT, NUDT9P1, E2F5, BFSP2, SLC9C2, FRMPD3, TMEM277P, OR1A2, PSMA8, FIG4, ATP8A1, ZNF581, TAGAP,
KCNN3, PVRIG, CDK13, RAD17, MGME1, MCUB, GGA2, DNAJC10, LOC283693, C9orf57, LOC100507006, IGLV6-57, MROH8, TSC1, SYNE2, CPNE5, ASZ1, SNX22, AMELX, LINC00526, USP34, DCK, TMEM131, TRANK1, BACH2,
PPP4R1L, SNTG2, NEIL1, SMIM20, PPP1CC, TAF4B, GABRQ, NT5C3A, ISG20, ST7-OT4, ZDHHC14, PLCL2, ZBTB14, IQCB1, GRID1, CCDC171, LOC100506071, RABGAP1L, MILR1, SETDB2, CD37, LINC00487, LOC100507634, EHMT1, TASOR2,
NLRP11, TLR9, LRIG1, INIP, LOC100506922, RBMXL2, PTPN22, SGPP1, SP110, SEC14L1, ABCB4, TNFSF8, CD79A, RASGRP3, PRDM8, RNF19B, SYVN1, RHOH, UIMC1, KCTD7, ZC3H6, PPP1R3E, MRGPRX1, SLAMF6, HTRA4,
CCNG2, ALDH5A1, STK40, CD22, LOC100130100, ALDOB, TCL6, ALOX5, RASSF6, ORAI2, BMP3, RDM1, STXBP6, CD38, CD79B, HLA-DOA, SUGCT, HCG27, MTMR8, ZMAT1, NEK8, CCDC69, BRWD1, LRRK1, IMP4,
HMCES, CFAP299, VNN2, CD27, FCRL1, LOC100507201, DENND6B, NPBWR2, SPATA31F1, CIMIP4, GNAL, NUP88, FOXP1-IT1, MYO9A, LOC91450, DBIL5P2, LILRB1, SLC13A1, ZNF804A, EIF2AK3, FMO4, EVC2, IGHV3-9, RNASE11, GPR18,
WFDC11, SAMD12, ASB13, ZBTB48, SP140, LRCH1, HASPIN, IRAG1-AS1, HRK, CNGA4, NOL9, PPM1K, PRKAR2B, REL, STX7, GRIK1-AS1, INVS, MED26, SPACA3, FCRL3, REG1B, FBXO10, TGM4, MARF1, PRDM15,
IKBKE, DENND4A, PPP6R2, MYBL1, NAPSB, SPIB, IGLV5-45, AMZ2P1, PDCL2, LOC148696, TRPC7, LOC100507330, ZCWPW1, FOXO1, RRM2B, PUS10, SLC6A16, S1PR2, ZNF33B, PTRHD1, SNX20, SLC2A5, CBX3P2, TMEM131L, UNC45B,
ZNF691, PTPRCAP, SCARNA2, HIP1R, BTG2, MARCHF1, KIF3A, ZNF821, KATNAL2, HAUS8, OSTCP1, USP49, CD53, FAM241A, CARMIL2, DBIL5P, DUS2, KLF15, HMGB4, CARD11, STK17B, TXLNGY, GFOD1, AFM, LOC100507468,
FCN1, HIGD2A, IGKV4-1, SHLD1, PPP3CC, SUGT1P3, IL4R, BANK1, KBTBD8, SLC15A4, IGHM, BCL7A, TAS2R39, WNK2, ENTPD4, PTPN18, PPP2R5C, HSD3B2, PCGEM1, POLR1HASP, SH2B2, THAP9, MYO1H, CD180, FCRL2,
MON1A, MCF2L2, GNG7, CCL25, USP6NL, RAPGEF2, LOC100507501, ACSBG2, GCNA, LOC100506558, SHCBP1L, MGC15705, DYM, POLH, PCGF5, RIMS3, IRF8, GGN, FAM170B, CNTNAP4, ACY3, STIM2, UBE2J1, MS4A12, PPP1R16B,
NRG4, METTL21C, SLC24A4, TTTY10, CECR3, LOC100505622, NEK11, C20orf96, RIPOR2, CARF, SPRING1, DDI1, SLC25A6, BLK, LOC100505851, ACTR8, RPIA, GNA13, MDS2, NPAS1, CFAP46, SPATA42, RPE65, VNN3P, UCP2,
CCDC13, GUCY2F, AVIL, EVI2B, CEP128, HAUS4, GPLD1, OR7C1, KLHL11, SPRED2, HLA-DQA1, SPO11, TBC1D1, GIT2, ACADM, BTAF1, CSNK2A2, CPNE9, CAMP, CELA3B, GABPA, OAS2, LOC150051, RFC1, ZBTB25,
C9orf43, LPP-AS2, SLC41A1, WNT8A, TNFRSF10A-DT, SEMA4D, POLD4, MIP, VAMP1, TAPT1, STRBP, GPAT4, GLYATL1, IL17RE, HEMGN, AFF3, MND1, AGTR2, E2F2, ZNF296, BCL6, LOC100506331, H4C1, LINC00290, ZNF385B,
AP1G2, TMEM256, ZNF594, IRAG2, RAPGEF6, GOLGA2P5, CXCL9, THSD7B, GNB4, MRPS31, RMI2, AIM2, LOC100507616, CXCR4, LINC00685, ZNF273, TAP2, EIF2A, PELI1, OMG, BCAS4, RTN4IP1, RELB, ADGRA1, PRDM10,
FCRLA, IGKV1D-8, FOLR2, MED18, CENPC, ATP23, MOB1B, DELE1, DNHD1, LAP3, DBI, LNPEP, LEMD3, SEL1L3, DCLK3, BMP7, IGHV1-69, BCKDHB, PXDNL, LOC400958, CAMK2D, CEP135, DCLRE1C, UTY, HTR3A,
USP45, IGLV7-43, TLR10, CCDC126, PI4K2B, RUBCNL, ARHGEF18, LOC286149, ODF4, MMP21, FER, FAM187B, WDFY4, GCM2, OSBPL10, EYS, RSPH6A, TRAV20, TRAV8-1, SERPINA9, CCDC196, RLN2, SMDT1, SPMIP10, TMEM243,
LIMD2, FBXO41, CIBAR1-DT, FANCE, IFNA2, TAF12, MTF2, SIT1, NCR3, METAP2, GNGT2, CRYGA, HLA-F-AS1, HS2ST1, FAM216A, RASAL1, TEX56P, MTX3, QTMAN, DLG4, NOA1, KICS2, FGR, THG1L, ST6GAL1,
TIFA, SWSAP1, ANKLE1, FCRLB, RAD9B, LSM14A, SLTM, LOC339593, MAMDC4, LOC100507557, CD52, SH2D3C, S100PBP, SH2D1A, LOC100505942, RPL11, TMEM156, CD19, PDZD7, CR2, IZUMO2, DZIP3, PLCG2, GPANK1, EIF1AY,
DNASE1, NAT9, FREM3, PPM1N, KIAA0040, RNF103, FMO6P, BTLA, ANKRD7, KIAA1210, GTSF1L, DEFA4, TAS2R13, MS4A1, AAA1, TCL1B, NEK1, SIRAL2, SCNN1D, SLC35E3, ZNF767P, SNX2, UBE2D2, NDC1, ZPBP,
CMAHP, CLVS1, ZCCHC10, WASF3, MBD4, ACTR2, LOC442028, NLRC4, MATN4, ZNF85, ADORA2A, LARGE1, PRL, GON7, CYB561A3, FLJ21369, LOC653739, CHMP7, YTHDC2, HEXD, ELL3, STAT2, SEPTIN1, HCP5, SYK,
ADPRM, RAB3GAP1, ARLN, CAPZA3, LOC100507250, PPP1R12C, CETN3, C14orf93, S100A7A, JAZF1, CCDC117, LINC02909, CFAP73, RAPGEF1, KLHL6, EFCAB12, TMCC2, RECQL5, GSTZ1, IGKC, AFF2, TCL1A, ANKRD26, TXLNB, SIGLEC10,
RHOBTB2, SPINK2, ZNF138, CACNG5, SOX3, WASHC4, CCDC110, SS18, UBE2E2, ZNF215, TESK2, POU2AF1, WDPCP, ZNF101, PSMB9, TLR1, LOC401176, C1QB, LRRC71, PMPCB, KRTAP1-3, MMP20, PDZRN4, WHAMM, SMG1,
LOC400620, PNOC, CD200R1, DMTF1, CCDC85A, IGLV4-60, ELF1, SCN10A, WFDC10B, TCF3, ADRA1A, ALPK1, LOC100131564, USP53, EPS15, SENP1, UBE2L6, AKAP13, LINC00593, HAVCR2, AKIRIN2, JMJD1C, FGF8, TRIM44, ITGB3BP,
PP2D1, TLR7, IQSEC3, OAS1, RLN1, TAS1R2, MRPL44, FBXO16, RBL1, YBEY, ARGLU1-DT, BTK, WIPF1, TMCO4, TEX12, ZNF763, LOC100505784, KLRG1, RGS13, FBXO43, LOC729164, RXFP3, AKAP6, CCM2, SWAP70,
GRK2, H3C1, PLEKHF2, IGHV3-72, PHF11, TEX19, POLR3GL, DMAC2L, MLH1, SNRNP35, MDM4, SYCE2, CCDC138, ARHGEF1, KLHL18, TMEM132C, NRL, GPSM3, LINC00471, LAPTM5, HSD17B6, OPN5, FLG2, LOC100505478, ZCCHC18,
RRN3P3, FAM81A, LOC286190, DPH5, LIG4, IGHD, TRAV34, SLF1, B3GNT6, NLRP9, SUGP2, RNF8, KCNAB3, ANKRD44, UXT, IFNA8, SDR39U1, PCBP1-AS1, LOC100505474, SFI1, TRAPPC6A, TINF2, RGCC, OR5E1P, IFI44L,
CDHR3, FRY-AS1, SERPINB9, CYBB, MAJIN, STAC3, EML6, PLEKHA2, PYHIN1, MARCHF9, HDAC7, IFT57, LHCGR, ATPAF2, LARP7, LOC100049716, SNORD104, DCAF17, WFDC10A, RABEP1, GPC2, ZCCHC2, SERPINI1, CD2BP2, FCGR2B,
LY9, LYSMD2, ZNF518A, ANGPTL6, LZTS1, CCDC112, USF3, ST6GALNAC4, CNMD, DPEP2, ARL15, SLC9A7, OFD1, APLF, GEN1, SHANK2-AS3, TICAM1, LINC00494, DAZAP1, DYNLT2, ATP1A4, VPREB3, LOC154872, MAP2K1, FAM184B,
CAPSL, MIR600HG, CYP2C19, ZNF182, ARMC12, PPP6R1, DEPTOR, ZNF804B, MC3R, IFNG, CDKN3, PPP1R3A, ANKRD13C-DT, UGP2, SPI1, IGLV3-25, INTS6-AS1, PER3P1, CSGALNACT2, SLC30A4, H4C2, CHURC1, MME, ANKRD33, STX17,
WAPL, TRMT11, PROK1, KLHL32, NOP53, P2RY10, LINC00310, MARCHF8, BOLL, H4C13, ECE2, FAM194C, SLC7A6, SCAF4, PNISR, IGSF6, NIBAN3, LOC285593, NFATC1, GEMIN7, GPR82, TMEM213

Low expression (339):
BCL7C, HEXB, COA3, CDK2AP1, PIGY, FOXJ2, DDX3X, KIFBP, UBE2D1, FURIN, JADE3, GYG1, SDCBP, RNF11, ZNRF1, SELENOS, SLC38A2, SYNJ2BP, YIPF6, EMC4, TFG, ALDH9A1, JAK2, UAP1, DENND11,
ABI2, TET2, IRF2BP2, CSNK1G3, ITM2C, STK3, CDYL, PDIA5, CDC42BPA, LCT, TP53BP2, CCDC22, ZDHHC9, CAMSAP1, SLC25A29, ABCC10, SCARB2, PTGR2, RPN1, ESYT1, DUSP7, ZNF283, ITPRID2, ZBTB42, DEPDC1,
ATRN, CD63, PLPP5, POMGNT2, SEPTIN11, SDHC, RAB27A, CDKN1B, ZNF155, RNASE2, LIMD1, CAMSAP2, ADNP2, KLHL21, CD151, PCYOX1, ACVR1, MBOAT7, SELENOW, VPS37B, CASK, ATP1B1, SAXO1, EMC7, ZMYND11,
TCTN2, TOR1AIP1, ZBED3, CTSB, ZNF891, BRD3, RNF2, PANX1, CASP6, DCTD, MOV10, ANKRD9, CRTC3, TNFAIP1, SUB1, ENPP6, DLG5, TTC38, PTTG1IP, PLOD3, HSP90B1, DNASE2B, POU1F1, RNPEP, LUZP1,
GNPDA1, CTNNA1, PIMREG, IFT54, RELL2, LONP2, TMEM87A, MAGI3, PCCA, MACIR, MGST3, SPIN4, ADI1, PRKAG2, SMAGP, TMX2, TTLL5, LOC646762, CPOX, CASKIN2, UNC50, HMGN3, ATP6V0C, SEC23A, ARHGAP19-SLIT1,
SPTBN1, CDK20, WDR45B, KDM5B, CBY1, TRIP10, ETHE1, NINJ1, NOL4L, CHADL, TMEM150A, SURF4, SEC23B, FER1L6-AS1, VAMP3, CYFIP1, SLC25A24, NEIL2, DHX57, UXS1, SETD1B, SLC39A10, SLC25A30, SH3YL1, LACTB2,
ABRACL, WDR83OS, SFRP2, FADS1, LOC100506405, ITPK1, TPD52L2, DMXL2, NAA35, ATP6V0A4, TM2D2, HSD17B11, TRIM45, RLIM, RHPN2, FNIP2, TPM4, LRP11, SLC37A3, SLC11A2, ZSCAN23, ZSCAN31, VPS26A, RCAN1, TOR1B,
ATF3, MAN2A2, PNMA1, LAMP1, LGALSL, LTBP3, BCAP31, INPP5A, C12orf57, UBL4A, SNX24, RAB11FIP5, LRRTM2, ASB5, ALS2, LOC728084, MANBAL, PRXL2C, ELOA, SPNS1, SLC35B1, DHRS11, ARHGEF19, WSB2, SCRN3,
DTD1, PHYH, DPY19L4, PSKH2, CPD, ZNRF3, STAT3, PLCB3, MGAT4B, ADCY6, TANC1, NUDT12, RUSC1, FECH, ATP6V0A1, FAM20B, HEBP2, KIAA0232, ANXA11, MAFF, ATP13A2, F12, ZBTB4, GPHN, RMDN3,
RTL8C, NMT2, TREX2, DLK2, RAB12, VANGL1, BMAL2, ENDOG, CSRNP2, MMD2, TMEM185B, PSEN2, CORO1C, PAM, CLEC4F, ITGAV, HEATR6, SQSTM1, ANXA2P2, HGS, RTEL1-TNFRSF6B, ZNF462, UNC13B, IER3, FHL2,
MXRA8, SLC35B2, ZNF133, CRELD2, DENND5A, ATP6V1D, NUDT19, RPN2, FAH, KIF1B, ANKRD50, IRF2BPL, ZNF32, TEX2, REEP3, OPTN, GAB1, KIAA1191, UCK2, LAPTM4B, OAT, FLNA, CTSA, HSPA1B, GATA2,
HACD1, HEXIM1, MAL, ZNF10, RDX, PON2, PGRMC1, ZNF74, PXYLP1, PXMP4, CEBPD, ZNF770, MTFR1L, AAR2, SIMC1, SOCS6, TMEM43, PLBD2, NACAD, RALB, PYROXD2, SLC39A7, LRP6, ELOVL6, PC,
RRAGB, HOMER1, FAF2, ACTN1, ZNF843, SDSL, TBC1D16, SPATA2L, ZIK1, OAF, COG7, SEPTIN8, RIPOR1, ICAM3, SPSB4, FAM174A, PERP, DUSP3, CMTM7, CHMP2A, ULK1, PSMC4, DHX32, RAB4A, KRTAP5-9,
NDFIP1, STARD8, PEAK1, NUCB1, FNBP1L, GLIS2, PITPNM2, PFN2, NAT14, TAX1BP1, TFRC, SEPTIN10, PPP1R16A, KIAA1586
